Set: Cytoplasmic side of membrane
Species: Homo sapiens
Database: Enrichr library Jensen COMPARTMENTS
Set type: proteins located in a subcellular compartment
Resource: http://compartments.jensenlab.org/

Genes (168):
DAB2IP, CACNB4, GNAI3, CDK16, KIT, DNAJA1, RGS9, CHMP4B, SHROOM4, RAB5A, PTPN22, GNAI1, SNX9, LDLRAP1, ALOX15, RGS11, PGM5, RASA4, DTNA, PTK2, ABL1, MAP2K2, RHOA, GNAT2, GNGT2,
HM13, GM2A, ASPSCR1, TRAF2, SPTA1, MYZAP, PTPN3, TNK2, TRAF3, DLG4, RASAL1, KCNAB1, GNG12, CD2, KCNAB2, ATP2A2, BTK, CYTH1, CNR2, RAB21, GEM, GNG4, GNAZ, ATP2B1, EZR,
RASAL2, RASA2, RGS2, CARMIL2, GNAT3, HTRA2, FERMT2, PTK2B, EXOC1, PTEN, GNG13, LCK, MATK, SRC, ZAP70, ITK, ESYT3, KCNIP1, CSK, SPTB, NF1, IKBKB, GNA13, KRAS, ABL2,
JAK1, TRAF5, HCK, RGS7, GNG5, PTPN1, EEF1A1, TXK, SYK, EEF1A2, MCF2L, NTSR1, BORCS5, BIRC2, NPHS2, YES1, CHUK, TYK2, SNX18, GNG3, SNX5, TNK1, CYLD, IQGAP1, SRMS,
GNAS, RASA1, DLG1, GNB1L, RGS1, FES, GNB1, GFAP, GNAT1, RBSN, GNA12, GNA15, LYN, RGS8, TIAM1, JAK3, GNG2, GNA14, FRK, FER, RASAL3, MIEN1, RASA3, CAV2, PTPN4,
STYK1, SPPL2C, DSG1, PTP4A1, PTPN7, FARP1, LRRK2, PTK6, TH, CHMP4A, FGR, TEC, CDH1, GNG10, JUP, JAK2, SYNGAP1, FYN, GNG8, BMX, TGM3, GNRH1, PKP4, CYTH3, PKD2,
ACP1, ESYT2, RNF31, G6PD, DIABLO, GNG7, S100A6, RASA4B, GNAI2, SPPL3, SPPL2A, BLK, GNG11, GNGT1, RACGAP1, GNAO1, TRAF6, ERRFI1
